Disease: hypotrichosis 14
Species: Homo sapiens
Database: Alliance of Genome Resources disease annotations
Description: A hypotrichosis that is characterized by sparse to absent lanugo-like scalp hair, sparse and brittle eyebrows, and sparse eyelashes and body hair and that has material basis in homozygous or compound heterozygous mutation in the LSS gene on chromosome 21q22.
Identifier: DOID:0080582
Synonyms: HYPT14
Parent terms: is a hypotrichosis
Evidence codes: IAGP association of genotype and phenotype

Associated genes (1):
- LSS (lanosterol synthase): implicated, IAGP
